Organism: Homo sapiens
Source: DoRothEA, low-confidence levels D and E
Confidence scale: A (highest, curated) to E (lowest, predicted from motifs or co-expression)

Confidence E, positive mode of regulation (316):
FAM216B, TMEM229A, LCE5A, TPD52L3, SPEM1, ADGB, SPRR2B, ISX, CBLN2, CHRNA1, PSG4, LCE2B, LCE3D, CCER1, OLIG2, NGB, SEMG2, KRTAP3-2, ZIC5, ABCG8, HCRT, C1orf94, LCE2D, OTX2, RPL10L,
DCX, HBQ1, LINGO2, ARHGAP36, DPYSL5, CD5L, SNTG1, MARCHF11, ADAM30, CARTPT, CPN1, SST, KRT33A, ADRB3, NEUROD6, DEFB119, MYOD1, GARIN6, SMIM43, SYT14, SERPINA7, KRT34, PIRT, ELF5, LCE2A,
HTR5A, KRTAP9-3, SBSN, CASR, SLC32A1, SYCE3, CTXN3, MBL2, NPY, FSHB, KRTAP4-9, NRSN1, CCDC42, LHX2, COL6A5, KRTAP4-12, CT62, ZDHHC22, GALNTL5, CHRNA4, OTX1, PPP1R17, ANKRD34B, SPRR4, KRTAP4-7,
SHD, KPLCE, KRTAP11-1, PADI3, GUCA1A, SLC39A12, KRT75, C2orf80, GPR6, DNAJB8, SOST, KCNJ4, SPZ1, KRT38, PMCH, AVP, VSTM1, CDK5R2, CSN3, PPP1R3A, RNF113B, MYOG, NR2E1, MMD2, TMCO5A,
SERPINA4, KRTAP4-6, POU3F4, UNC93A, SPATA31D1, BPIFA3, KRTAP3-3, LRTM2, RLBP1, KRT83, PDYN, CCDC185, CRH, IGFL1, SPATA3, CYP11B2, CST9L, SMR3B, PCDH8, CACNG3, TMEM132D, MARCHF4, LCE1F, CIMIP4, GNG13,
ADCY8, DLL3, TCL1A, C16orf78, LRRC10, KRTAP8-1, CPLX2, VSTM2B, DDI1, C5orf47, UGT2B10, SPMAP2, DDX3Y, FMR1NB, PRR9, CLEC2A, GK2, UGT3A1, SPATA16, OPALIN, BARHL1, AMY1B, SPACA7, CFHR5, CABS1,
PKLR, C12orf42, STATH, ABCC12, GARIN5B, PGLYRP4, DEFB123, CYP24A1, KRTAP1-1, CACNG2, RPTN, DRD1, SIM1, SEMG1, ATOH1, PRODH2, UNCX, ALPI, PPP1R2C, GABRA3, CLPSL1, BANF2, ADAM2, TEX55, TBATA,
C11orf87, DEFA1B, SFTA2, UMOD, VSTM2A, DMRT1, ARMC3, NEUROD2, PDCL2, RUNDC3A, TBC1D21, PLCZ1, HAO1, TLX1, BARHL2, CHRM1, IL36G, JPH3, SERPINB11, HTR2C, PTH, PLPPR1, NXPH1, GABRA5, KRT33B,
PAQR9, SPACA1, HOXC11, SPINK4, NTSR2, CIMIP1, C1QL2, HBM, BPIFA1, CHIA, KRT73, SERTM2, KRTAP1-5, DGKK, GGTLC1, PLPPR5, INA, SAA2-SAA4, KRT82, DMRTC2, MTRNR2L1, HS3ST4, LHX1, LY6H, FAM181A,
KRTAP3-1, NELL1, NKX2-2, FOXG1, LCE2C, FAM25A, SLC13A2, SLC12A3, CREG2, ARX, ATP6V0A4, TMEM270, KRT32, STMN4, MS4A3, PRTN3, SPMIP9, DEFA6, LCE6A, LMAN1L, DUSP9, KRT74, SFTA3, RIT2, SLCO1B1,
IQCF3, AGXT2, TBR1, LRFN2, C10orf90, OTOS, ASB10, CSN1S1, GH2, AWAT2, LCE1E, SPPL2C, LCE1D, TMEM235, SERPINB4, SOHLH1, PAK5, GABRG2, ATP12A, C4orf50, SALL3, OR2W3, GARIN3, MT4, TRIM15,
ZBBX, KRTAP1-3, FRMPD2, ANKRD30A, OLFM3, HOXC13, DMRTB1, PDHA2, GAD2, TMEM196, PGK2, KIF2B, KCNA1, KRTAP9-4, CYLC2, AQP2, CYLC1, SLC17A6, PAX2, FSCB, LCE1A, FIBCD1, SLCO6A1, WNT7A, SSTR3,
CBY2, SLITRK1, KRTAP4-8, GABRQ, ZNRF4, DMRT3, UNC5D, KRT71, POU3F3, CETN1, SLC22A6, HOXD13, SIX6, NR0B1, TRH, ZIC3

Transcription factor: FEZF2 (FEZ family zinc finger 2)
